Organism: Homo sapiens
Source: Harmonizome dataset GeneRIF Biological Term Annotations
Set type: biological term
Association: gene-biological term associations from literature-supported statements describing functions of genes
Measurement: association by literature curation

Genes (23):
AGAP1 CCT7 CDKN1A CHRM3 CYGB CYP11A1 GCG GUCA1A GUCY1A2 GUCY1B2 GUCY2C HSP90AA1 NHERF4 NOS3 NOTCH3 NPPB NPPC NPR1 NPR2 PRKG1 RD3 RGS4 SRC

Gene set: guanylyl
